Joubert syndrome with oculorenal defect
Homo sapiens, Orphanet rare diseases and associated genes

A rare subtype of Joubert syndrome (JS) and related disorders (JSRD) characterized by the neurological features of JS associated with both renal and ocular disease.

Identifier: ORPHA:2318
Parent terms: is a Joubert syndrome; is a Multiple congenital anomalies/dysmorphic syndrome-intellectual disability; is a Genetic multiple congenital anomalies/dysmorphic syndrome-intellectual disability; is a Genetic cystic renal disease; is a Rare disorder with progressive generalized retinal disorder as a major feature; is a Renal ciliopathy; is a Syndrome with a cerebellar malformation as a major feature; is a Rare disorder potentially indicated for kidney transplant

Associated genes (7):
- CC2D2A (coiled-coil and C2 domain containing 2A): disease-causing germline mutation(s), PMID:20301500
- CEP290 (centrosomal protein 290): disease-causing germline mutation(s), PMID:20615230 PMID:20301500
- TMEM138 (transmembrane protein 138): disease-causing germline mutation(s) (loss of function), PMID:22282472
- TMEM216 (transmembrane protein 216): disease-causing germline mutation(s), PMID:20301500
- TMEM231 (transmembrane protein 231): disease-causing germline mutation(s), PMID:20301500 PMID:23012439
- TMEM237 (transmembrane protein 237): disease-causing germline mutation(s), PMID:20301500 PMID:22152675
- ZNF423 (zinc finger protein 423): disease-causing germline mutation(s), PMID:22863007
